Organism: Mus musculus
Source: CellMarker 2.0
Tissue: Undefined
Condition: normal

Marker genes (2):
- Itgae (integrin alpha E, epithelial-associated): experiment (PMID 33031383)
- Xcr1 (chemokine (C motif) receptor 1): experiment (PMID 33031383)

Cell type: Conventional dendritic cell 1(cDC1), Undefined
Papers: Network analysis of transcriptomic diversity amongst resident tissue macrophages and dendritic cells in the mouse mononuclear phagocyte system. PLoS biology 2020 (PMID 33031383)
